Cell type: Neutrophil, Cochlea
Species: Mus musculus
Database: CellMarker 2.0
Cell Ontology: CL:0000775
Papers: A cell-type-specific atlas of the inner ear transcriptional response to acoustic trauma. Cell reports 2021 (PMID 34592158)
Tissue: Cochlea
Condition: normal

Marker genes (1):
- Ly6g (lymphocyte antigen 6 family member G): experiment (PMID 34592158)
